Organism: Mus musculus
Source: miEAA, NPInter mature

microRNAs (25):
mmu-miR-6353, mmu-miR-293-5p, mmu-miR-384-3p, mmu-miR-15a-5p, mmu-miR-200a-3p, mmu-miR-30e-5p, mmu-miR-15b-5p, mmu-miR-1907, mmu-miR-322-5p, mmu-miR-138-5p, mmu-miR-290a-5p, mmu-miR-6389, mmu-miR-28a-5p, mmu-miR-6419, mmu-miR-30d-5p, mmu-miR-497a-5p, mmu-miR-195a-5p, mmu-miR-30b-5p, mmu-miR-16-5p, mmu-miR-708-5p, mmu-miR-6342, mmu-miR-30a-5p, mmu-miR-292a-5p, mmu-miR-30c-5p, mmu-miR-141-3p

microRNA set: NONMMUG000126
